Organism: Canis lupus familiaris
Source: Gene Ontology annotations
Aspect: molecular function
Evidence codes: IBA biological aspect of ancestor; IEA electronic annotation

Genes annotated directly: enables, IEA (8):
KCNT1, PKD2, KCNK1, KCNK15, KCNK6, KCNK5, KCNA5, KCNQ1

Genes annotated directly: enables, IBA; IEA (11):
- KCNK10
- KCNK12
- KCNK13
- KCNK16
- KCNK17
- KCNK18
- KCNK3
- KCNK4
- KCNK7
- KCNK9
- KCNT2

Further genes annotated to more specific terms (5):
A0A8I3NFJ8, KCND1, KCND2, KCND3, KCNIP2

GO term: outward rectifier potassium channel activity
Enables the transmembrane transfer of a potassium ion by an outwardly-rectifying voltage-gated channel. An outwardly rectifying current-voltage relation is one where at any given driving force the outward flow of K+ ions exceeds the inward flow for the opposite driving force.
Identifier: GO:0015271
Parent terms: is a voltage-gated potassium channel activity
Child terms with annotated genes: A-type (transient outward) potassium channel activity (5)
